Organism: Mus musculus
Source: MSigDB 2026.2.Mm, Mammalian Phenotype Ontology

Members (38):
- Ager (advanced glycosylation end product-specific receptor)
- Appl1 (adaptor protein, phosphotyrosine interaction, PH domain and leucine zipper containing 1)
- Appl2 (adaptor protein, phosphotyrosine interaction, PH domain and leucine zipper containing 2)
- Arhgef28 (Rho guanine nucleotide exchange factor 28)
- Arhgef7 (Rho guanine nucleotide exchange factor)
- Arid5b (AT-rich interaction domain 5B)
- Arpc3 (actin related protein 2/3 complex, subunit 3)
- Cav1 (caveolin 1, caveolae protein)
- Ccdc8 (coiled-coil domain containing 8)
- Cyld (CYLD lysine 63 deubiquitinase)
- Egfr (epidermal growth factor receptor)
- Ehd1 (EH-domain containing 1)
- Flnb (filamin, beta)
- Fndc3b (fibronectin type III domain containing 3B)
- Fzr1 (fizzy and cell division cycle 20 related 1)
- Itgb1 (integrin beta 1 (fibronectin receptor beta))
- Map3k1 (mitogen-activated protein kinase kinase kinase 1)
- Mrc2 (mannose receptor, C type 2)
- Mtss1 (MTSS I-BAR domain containing 1)
- Mxra7 (matrix-remodelling associated 7)
- Ncoa3 (nuclear receptor coactivator 3)
- Nfkb2 (nuclear factor of kappa light polypeptide gene enhancer in B cells 2, p49/p100)
- Nono (non-POU-domain-containing, octamer binding protein)
- Palld (palladin, cytoskeletal associated protein)
- Plec (plectin)
- Ptk2 (PTK2 protein tyrosine kinase 2)
- Rapgef1 (Rap guanine nucleotide exchange factor (GEF) 1)
- Rhob (ras homolog family member B)
- S1pr1 (sphingosine-1-phosphate receptor 1)
- Schip1 (schwannomin interacting protein 1)
- Sdc4 (syndecan 4)
- Sgpl1 (sphingosine phosphate lyase 1)
- Spp1 (secreted phosphoprotein 1)
- Strip1 (striatin interacting protein 1)
- Syne2 (spectrin repeat containing, nuclear envelope 2)
- Wdpcp (WD repeat containing planar cell polarity effector)
- Zfand5 (zinc finger, AN1-type domain 5)
- Zyx (zyxin)

Set: MP_DECREASED_FIBROBLAST_CELL_MIGRATION
reduced frequency of or less rapid fibroblast cell migration that is accomplished by extension and retraction of a fibroblast pseudopodium
Exact source: MP:0011708
